# MP_ABNORMAL_HEART_IRON_LEVEL

Organism: Mus musculus
Source: MSigDB 2026.2.Mm, Mammalian Phenotype Ontology

anomaly in the amount of iron present in the heart tissue

Members (7):
F10, Fxn, Gt(ROSA)26Sor, Hjv, Ireb2, Slc40a1, Tmprss6

Exact source: MP:0008741
